# TG(14:1(9Z)/18:1(9Z)/18:3(6Z,9Z,12Z))

Organism: Homo sapiens
Source: Harmonizome dataset HMDB Metabolites of Enzymes
Set type: metabolite
Association: protein-metabolite associations by manual literature curation
Measurement: association by literature curation

Genes (34):
- APOA1 (apolipoprotein A1)
- APOA4 (apolipoprotein A4)
- APOA5 (apolipoprotein A5)
- APOB (apolipoprotein B)
- APOC3 (apolipoprotein C3)
- APOE (apolipoprotein E)
- CD36 (CD36 molecule (CD36 blood group))
- CEL (carboxyl ester lipase)
- CES1 (carboxylesterase 1)
- CETP (cholesteryl ester transfer protein)
- CPT1A (carnitine palmitoyltransferase 1A)
- CPT1B (carnitine palmitoyltransferase 1B)
- CPT2 (carnitine palmitoyltransferase 2)
- DGAT1 (diacylglycerol O-acyltransferase 1)
- DGAT2 (diacylglycerol O-acyltransferase 2)
- LIPA (lipase A, lysosomal acid type)
- LIPC (lipase C, hepatic type)
- LIPE (lipase E, hormone sensitive type)
- LIPF (lipase F, gastric type)
- LIPG (lipase G, endothelial type)
- LPL (lipoprotein lipase)
- MGLL (monoglyceride lipase)
- MOGAT1 (monoacylglycerol O-acyltransferase 1)
- MOGAT2 (monoacylglycerol O-acyltransferase 2)
- MOGAT3 (monoacylglycerol O-acyltransferase 3)
- MTTP (microsomal triglyceride transfer protein)
- P4HB (prolyl 4-hydroxylase subunit beta)
- PLB1 (phospholipase B1)
- PNLIP (pancreatic lipase)
- PNLIPRP1 (pancreatic lipase related protein 1)
- PNLIPRP2 (pancreatic lipase related protein 2 (gene/pseudogene))
- PNPLA3 (patatin like domain 3, 1-acylglycerol-3-phosphate O-acyltransferase)
- PNPLA4 (patatin like domain 4, phospholipase and triacylglycerol lipase)
- SLC27A1 (solute carrier family 27 member 1)

Link: http://www.hmdb.ca/metabolites/HMDB47963
